Organism: Xenopus laevis
Source: Alliance of Genome Resources disease annotations
Evidence codes: IEA electronic annotation

Associated genes (1):
- mrps14.S (mitochondrial ribosomal protein S14 S homeolog): implicated via orthology, IEA based on MRPS14 (Hsa)

Disease: combined oxidative phosphorylation deficiency 38
A combined oxidative phosphorylation deficiency that has material basis in homozygous or compound heterozygous mutation in the MRPS14 gene on chromosome 1q25.1.
Identifier: DOID:0111466
Synonyms: COXPD38; MRPS14-related condition
Parent terms: is a autosomal recessive disease; is a combined oxidative phosphorylation deficiency
